# generation of neurons

Organism: Danio rerio
Source: ZFIN single-gene phenotypes, by affected structure or process
Aspect: biological process
Further genes annotated only to more specific terms: 355

The process in which nerve cells are generated. This includes the production of neuroblasts and their differentiation into neurons.

Genes whose perturbation gives this phenotype (1):
- mib1 (MIB E3 ubiquitin protein ligase 1): (increased rate) mib1<ta52b/ta52b> ZDB-PUB-070122-14

Identifier: GO:0048699
Synonyms: neuron generation
Parent terms: is a neurogenesis
Child terms with annotated genes: neuron migration (31); neuroblast proliferation (1); neuroblast differentiation (4); forebrain generation of neurons (11); neuron differentiation (338)
